GO term: intracellular organelle lumen
Species: Danio rerio
Database: Gene Ontology annotations
Description: An organelle lumen that is part of an intracellular organelle.
Identifier: GO:0070013
Parent terms: is a organelle lumen; part of intracellular organelle
Child terms with annotated genes: mitochondrial matrix (157); vacuolar lumen (4); endoplasmic reticulum lumen (35); Golgi lumen (6); endosome lumen (2); microbody lumen (8); organelle envelope lumen (38); nuclear lumen (723); cytoplasmic vesicle lumen (2)
Aspect: cellular component
Further genes annotated only to more specific terms: 966
Evidence codes: IEA electronic annotation

Genes annotated directly (3):
- txndc5 (thioredoxin domain containing 5): located in, IEA
- mettl17 (methyltransferase like 17): located in, IEA
- sumf1 (sulfatase modifying factor 1): located in, IEA
